GCDH
Homo sapiens, Harmonizome dataset Pathway Commons Protein-Protein Interactions

glutaryl-CoA dehydrogenase. The protein encoded by this gene belongs to the acyl-CoA dehydrogenase family. It catalyzes the oxidative decarboxylation of glutaryl-CoA to crotonyl-CoA and CO(2) in the degradative pathway of L-lysine, L-hydroxylysine, and L-tryptophan metabolism. It uses electron transfer flavoprotein as its electron acceptor. The enzyme exists in the mitochondrial matrix as a homotetramer of 45-kD subunits. Mutations in this gene result in the metabolic disorder glutaric aciduria type 1, which is also known as glutaric acidemia type I. Alternative splicing of this gene results in multiple transcript variants. A related pseudogene has been identified on chromosome 12. [provided by RefSeq, Mar 2013] (NCBI Entrez Gene Database, 2639)

Link: http://www.ncbi.nlm.nih.gov/gene/2639
Set type: interacting protein
Association: protein-protein associations from low-throughput or high-throughput protein-protein interaction data
Measurement: association by data aggregation

Genes (456):
A2M, AASS, ABCB7, ACOT8, ACTB, ACTL6A, ADRB2, ADRM1, AGK, AKAP1, AKAP11, AKAP5, AKAP7, AKAP8, AKAP8L, AKAP9, ALB, ALDH18A1, ALDH1B1, ALG1, AP1G1, APOE, ARF4, ARHGEF2, ARL1,
ASPH, ASS1, ATP1A1, ATP2A2, ATP5F1A, ATP5F1C, ATP5MF, ATP5MK, ATP5PO, ATXN10, AURKB, BAG2, BCR, BSG, C1QBP, CAD, CALM1, CANX, CCDC85C, CCN1, CCT2, CCT3, CCT4, CCT5, CCT6A,
CCT8, CDC37, CDC42EP1, CDIPT, CDK1, CDK5RAP2, CEPT1, CFL1, CHD4, CHTF18, CLN6, CLPP, CLPX, CMBL, COPA, COPB1, COPG1, COPG2, COXFA4, CPOX, CSE1L, CYB5R3, DARS1, DDB1, DDOST,
DDX1, DDX20, DDX3X, DDX52, DDX6, DHX15, DIMT1, DNAJA1, DNAJA2, DNAJA3, DNAJA4, DNAJB1, DNAJB11, DNAJB6, DPM1, DYNC1H1, ECPAS, ECSIT, EEF1G, EFTUD2, EIF3B, EIF3E, EIF3H, EIF3I, EIF4A1,
EIF4ENIF1, ELOC, ELP1, EMD, EP400, EPRS1, ERCC3, ERP44, ESYT2, ETFA, ETFB, EXOC6, FAF2, FANCD2, FANCI, FAR1, FASN, FBL, FBXO6, FBXW7, FBXW8, FKBP8, FLNA, FOXK1, FOXK2,
FUS, GANAB, GAPDH, GATAD2A, GCN1, GLUD1, GRB2, GTF2I, GTF3C1, GTF3C2, GTF3C3, GTF3C4, GTF3C5, GTF3C6, H2BC13, HACD3, HACL2, HADH, HADHA, HADHB, HASPIN, HAX1, HDAC1, HDAC2, HEATR1,
HELLS, HIGD1A, HNRNPA0, HNRNPF, HNRNPH1, HNRNPK, HNRNPM, HSD17B12, HSPA1B, HSPA1L, HSPA4, HSPA4L, HSPA6, HSPA8, HSPB1, HSPBP1, HSPD1, HSPH1, HUWE1, HYOU1, IARS1, IDH3A, IDH3B, IDH3G, IFIH1,
IGF2BP1, IGF2BP2, IMMT, IMPDH2, IPO13, IPO4, IPO7, IPO9, IQGAP2, IQGAP3, IRAK1, IRS4, KDELR2, KPNA2, KPNA4, KPNB1, LAGE3, LARS1, LDHA, LDHB, LETM1, LMNA, LONP1, LRPPRC, LYPLAL1,
LZTR1, MAD2L1, MAGED1, MAGED2, MAIP1, MAP2, MAPKAP1, MAPRE1, MARS1, MAST1, MAT2A, MAX, MBD3, MCM7, MGME1, MICOS13, MLF2, MMS19, MOGS, MRPS22, MRPS34, MSH2, MSH3, MSH6, MTA1,
MTA2, MTHFD2, MYBBP1A, MYC, MYO5C, MYO9A, MYO9B, NDUFA5, NDUFA8, NDUFS1, NDUFS2, NDUFS3, NEK9, NONO, NOP56, NOS3, NUCLEOLIN, NUP133, NUP153, NUP205, NUP93, OAT, OSBPL8, OSGEP, P4HA1,
PALM2AKAP2, PCBP1, PCBP2, PDE4DIP, PELO, PGRMC1, PHB1, PHB2, PI4KA, PLK1, PLOD3, POLD1, POLDIP2, POLE, POLR2A, POLR2B, POLR2H, PPP1CA, PPP2CA, PPP2R5C, PPP2R5E, PPP6C, PPP6R3, PPT1, PRKAR1A,
PRKAR1B, PRKAR2A, PRKAR2B, PRKDC, PRKG1, PRPF6, PRPF8, PSEN1, PSEN2, PSMA1, PSMA2, PSMA3, PSMA4, PSMA5, PSMA7, PSMB1, PSMB3, PSMB4, PSMB5, PSMC1, PSMC2, PSMC3, PSMC4, PSMC5, PSMC6,
PSMD2, PSMD3, PSMD4, PSME4, PTGES2, PTPN14, PYCR2, RAB1B, RAB7A, RAF1, RANBP2, RARS1, RBBP7, RCN2, RFC2, RFC3, RFC5, RHBDD2, RNF32, RNGTT, RNH1, RPL13, RPL18, RPL21, RPL23,
RPL24, RPL29, RPL3, RPL31, RPL4, RPL5, RPL6, RPL7, RPLP0, RPLP1, RPN1, RPN2, RPP30, RPS18, RPS2, RPS27, RPS3, RPS7, RUVBL1, RUVBL2, S100A11, SARS1, SCO2, SDF2L1, SDF4,
SDHA, SEC22B, SEC61A1, SEC61B, SF3B3, SHOC2, SKP1, SLC16A1, SLC1A5, SLC25A1, SLC25A10, SLC25A11, SLC25A12, SLC25A13, SLC25A19, SLC25A21, SLC25A22, SLC25A3, SLC25A33, SLC25A4, SLC25A6, SLC2A1, SLC39A7, SLC3A2, SLC7A5,
SLIT2, SMARCA5, SMARCC1, SMC2, SMC3, SMC4, SNRNP200, SNRPF, SPTLC1, SQOR, SQSTM1, SRPRB, SSR1, SSR3, SSR4, STAT1, STAT2, STAT3, STIP1, STT3A, STUB1, SUCLG1, SYNCRIP, TARS2, TCP1,
TECR, THOC2, TIMM13, TIMM23, TIMM50, TIMMDC1, TMED10, TMEM33, TMPO, TOMM22, TOMM70, TOP1, TOP2A, TP53, TRAFD1, TRAP1, TRIM28, TRMT1L, TRRAP, TTC27, TUBA1A, TUBA1B, TUBA1C, TUBA4A, TUBB,
TUBB2B, TUBB3, TUBB4A, TUBB4B, TUBB6, TUBB8, TUBG1, TUBGCP2, U2SURP, UBC, UBD, UBE2S, UBE3C, UBR2, USP7, VCP, VDAC1, VIM, WDR6, WDR77, XPO1, XPO5, XPOT, XRCC5, XRCC6,
XRN1, YWHAB, YWHAE, YWHAQ, ZNF121, ZNF281
